Signature: StemCell_Connerotte08_23genes
Species: Homo sapiens
Database: GeneSigDB
Description: Table 2. Genes differentially expressed in two groups of anti–MAGE-3.A1 CTL clones
Tissue: Stem Cell
Study organism: Human
Platform: affy_U133A
Source paper: PMID 18483279, Table21

Genes (20):
- TSPAN13 (tetraspanin 13)
- HRH1 (histamine receptor H1)
- CSF2RB (colony stimulating factor 2 receptor subunit beta)
- LIF (LIF interleukin 6 family cytokine)
- IL21 (interleukin 21)
- CD40LG (CD40 ligand)
- PDE4DIP (phosphodiesterase 4D interacting protein)
- GZMH (granzyme H)
- CKAP4 (cytoskeleton associated protein 4)
- PALLD (palladin, cytoskeletal associated protein)
- IL10 (interleukin 10)
- STON1 (stonin 1)
- CLU (clusterin)
- LAIR2 (leukocyte associated immunoglobulin like receptor 2)
- HPGDS (hematopoietic prostaglandin D synthase)
- TCN1 (transcobalamin 1)
- CEP15 (centrosomal protein 15)
- ABCA1 (ATP binding cassette subfamily A member 1)
- HPGD (15-hydroxyprostaglandin dehydrogenase)
- GZMK (granzyme K)
